photosensitive trichothiodystrophy 1
Rattus norvegicus, Alliance of Genome Resources disease annotations

A photosensitive trichothiodystrophy that has material basis in homozygous or compound heterozygous mutation in the ERCC2 gene on chromosome 19q13.32.

Identifier: DOID:0111873
Synonyms: Congenital Ichthyosis with Trichothiodystrophy; ICHTHYOSIFORM ERYTHRODERMA WITH HAIR ABNORMALITY AND MENTAL AND GROWTH RETARDATION; trichothiodystrophy type 1; TTD1; TTDP
Parent terms: is a autosomal recessive disease; is a intellectual disability; is a ichthyosis; is a ectodermal dysplasia; is a photosensitive trichothiodystrophy; is a nail disease; is a hair disease
Evidence codes: IEA electronic annotation

Associated genes (1):
- Ercc2 (ERCC excision repair 2, TFIIH core complex helicase subunit): implicated via orthology, IEA based on ERCC2 (Hsa)
